Curated Gene Ontology annotations of one organism
Evidence codes: ISS sequence or structural similarity

methionine adenosyltransferase activity (molecular function, GO:0004478)
- SAMS (S-adenosylmethionine synthase): enables, ISS

Organism: Litchi chinensis
